# flavin reductase (NADH) activity

Organism: Schizosaccharomyces pombe
Source: Gene Ontology annotations
Aspect: molecular function
Evidence codes: IBA biological aspect of ancestor; IDA direct assay; IEA electronic annotation

Catalysis of the reaction: a reduced flavin + NAD+ = an oxidized flavin + 2 H+ + NADH.

Genes annotated directly (1):
- coq12 (NADH-dependent flavin oxidoreductase): enables, IDA (part of ubiquinone biosynthetic process) PMID:37156397; IEA; IBA

Identifier: GO:0036382
Parent terms: is a oxidoreductase activity, acting on the CH-NH group of donors, NAD or NADP as acceptor
